Transcription factor: Stat5b (signal transducer and activator of transcription 5B)
Organism: Mus musculus
Source: TFLink, small- and large-scale evidence (part 4 of 4)

Targets, continued:
Sftpd, Sfxn2, Sfxn3, Sfxn4, Sfxn5, Sgcb, Sgf29, Sgip1, Sgk1, Sgk2, Sgk3, Sgms1, Sgo1, Sgo2, Sgpl1, Sgsh, Sgsm1, Sgsm2, Sgsm3, Sgta, Sgtb, Sh2b1, Sh2b2, Sh2b3, Sh2d1b1,
Sh2d2a, Sh2d3c, Sh2d5, Sh2d6, Sh3bgrl, Sh3bgrl2, Sh3bgrl3, Sh3bp1, Sh3bp2, Sh3bp4, Sh3bp5, Sh3bp5l, Sh3d19, Sh3gl1, Sh3gl3, Sh3glb1, Sh3glb2, Sh3kbp1, Sh3pxd2a, Sh3pxd2b, Sh3rf1, Sh3tc1, Sh3yl1, Shank1, Shank2,
Sharpin, Shb, Shc1, Shc4, Shcbp1, Shcbp1l, Shd, She, Shf, Shfl, Shisa2, Shisa3, Shisa4, Shisa5, Shisal2a, Shkbp1, Shld1, Shld2, Shmt1, Shmt2, Shoc2, Shprh, Shq1, Shroom2, Shroom3,
Shroom4, Siae, Siah1a, Siah1b, Siah2, Sidt1, Sidt2, Siglec1, Siglec5, Siglecg, Sigmar1, Sik1, Sik2, Sik3, Sike1, Sil1, Simc1, Sin3a, Sin3b, Sinhcaf, Sipa1, Sipa1l1, Sipa1l2, Sipa1l3, Sir2l1,
Siral2, Sirpb1a, Sirpb1b, Sirpd, Sirt1, Sirt2, Sirt3, Sirt4, Sirt6, Sirt7, Siva1, Six1, Six3, Six5, Ska1, Ska3, Skap1, Skap2, Ski, Skic2, Skic3, Skic8, Skida1, Skil, Skint2,
Skp1, Skp2, Sla, Sla2, Slain1, Slain2, Slamf1, Slamf6, Slamf7, Slamf8, Slamf9, Slbp, Slc10a1, Slc10a7, Slc11a1, Slc11a2, Slc12a2, Slc12a5, Slc12a6, Slc12a7, Slc12a9, Slc13a1, Slc13a3, Slc13a5, Slc14a1,
Slc15a1, Slc15a2, Slc15a3, Slc15a4, Slc15a5, Slc16a1, Slc16a10, Slc16a14, Slc16a3, Slc16a5, Slc16a6, Slc17a5, Slc17a8, Slc17a9, Slc18a1, Slc19a2, Slc1a2, Slc1a3, Slc1a4, Slc1a5, Slc1a6, Slc20a1, Slc22a1, Slc22a12, Slc22a15,
Slc22a16, Slc22a17, Slc22a4, Slc22a5, Slc23a2, Slc23a4, Slc24a2, Slc24a3, Slc24a4, Slc25a1, Slc25a10, Slc25a11, Slc25a12, Slc25a13, Slc25a14, Slc25a15, Slc25a16, Slc25a17, Slc25a19, Slc25a20, Slc25a22, Slc25a23, Slc25a24, Slc25a25, Slc25a26,
Slc25a27, Slc25a28, Slc25a29, Slc25a3, Slc25a30, Slc25a31, Slc25a32, Slc25a33, Slc25a35, Slc25a38, Slc25a39, Slc25a4, Slc25a40, Slc25a42, Slc25a44, Slc25a45, Slc25a46, Slc25a47, Slc25a5, Slc25a51, Slc25a53, Slc26a1, Slc26a11, Slc26a2, Slc26a4,
Slc26a6, Slc26a9, Slc27a1, Slc27a2, Slc27a3, Slc27a4, Slc28a2, Slc29a1, Slc29a2, Slc29a3, Slc2a1, Slc2a3, Slc2a4, Slc2a6, Slc2a8, Slc2a9, Slc30a1, Slc30a10, Slc30a3, Slc30a4, Slc30a5, Slc30a6, Slc30a7, Slc30a9, Slc31a1,
Slc31a2, Slc33a1, Slc33a2, Slc35a1, Slc35a2, Slc35a3, Slc35a4, Slc35a5, Slc35b1, Slc35b2, Slc35b4, Slc35c1, Slc35d1, Slc35d2, Slc35d3, Slc35e1, Slc35e2, Slc35e3, Slc35e4, Slc35f5, Slc35g1, Slc35g2, Slc35h1, Slc36a1, Slc36a4,
Slc37a1, Slc37a2, Slc37a3, Slc37a4, Slc38a1, Slc38a10, Slc38a11, Slc38a12, Slc38a2, Slc38a3, Slc38a6, Slc38a7, Slc38a9, Slc39a1, Slc39a10, Slc39a11, Slc39a13, Slc39a14, Slc39a3, Slc39a4, Slc39a5, Slc39a6, Slc39a7, Slc39a8, Slc39a9,
Slc3a2, Slc41a1, Slc41a2, Slc43a1, Slc43a2, Slc43a3, Slc44a1, Slc44a2, Slc44a3, Slc45a1, Slc45a3, Slc45a4, Slc46a1, Slc46a3, Slc48a1, Slc49a4, Slc4a10, Slc4a11, Slc4a1ap, Slc4a2, Slc4a3, Slc4a4, Slc4a5, Slc4a7, Slc4a8,
Slc50a1, Slc51b, Slc52a2, Slc52a3, Slc5a2, Slc5a3, Slc5a6, Slc5a9, Slc60a1, Slc61a1, Slc66a1, Slc66a2, Slc66a3, Slc68a1, Slc68a2, Slc6a11, Slc6a12, Slc6a16, Slc6a17, Slc6a19, Slc6a20a, Slc6a21, Slc6a6, Slc6a9, Slc71a2,
Slc72a1, Slc75a1, Slc7a1, Slc7a11, Slc7a2, Slc7a3, Slc7a5, Slc7a6, Slc7a6os, Slc7a7, Slc7a8, Slc8b1, Slc9a1, Slc9a2, Slc9a4, Slc9a5, Slc9a8, Slc9a9, Slc9c1, Slc9d1, Slco2b1, Slco3a1, Slco4a1, Slco4c1, Slco5a1,
Slf1, Slf2, Slfn1, Slfn2, Slfn5, Slfn8, Slfn9, Slfnl1, Slirp, Slk, Slmap, Slpi, Sltm, Slu7, Slx1b, Slx4, Slx4ip, Slx9, Smad2, Smad3, Smad4, Smad5, Smad7, Smagp, Smap1,
Smap2, Smarca4, Smarca5, Smarcad1, Smarcal1, Smarcb1, Smarcc1, Smarcc2, Smarcd1, Smarcd2, Smarcd3, Smarce1, Smc1a, Smc2, Smc3, Smc4, Smc5, Smc6, Smchd1, Smco2, Smcr8, Smdt1, Smg1, Smg5, Smg6,
Smg7, Smg8, Smg9, Smim10l1, Smim10l2a, Smim11, Smim12, Smim13, Smim14, Smim17, Smim19, Smim20, Smim24, Smim26, Smim29, Smim3, Smim30, Smim33, Smim7, Smim8, Smn1, Smndc1, Smo, Smox, Smpd1,
Smpd2, Smpd3, Smpd4, Smpd5, Smpdl3b, Smtn, Smu1, Smurf1, Smurf2, Smyd1, Smyd2, Smyd3, Smyd4, Smyd5, Snai1, Snai3, Snap23, Snap29, Snap47, Snapc1, Snapc2, Snapc3, Snapc4, Snapc5, Snapin,
Sncaip, Sncb, Snd1, Snf8, Snhg16, Snip1, Snn, Snph, Snrk, Snrnp200, Snrnp25, Snrnp27, Snrnp35, Snrnp40, Snrnp48, Snrnp70, Snrpa, Snrpa1, Snrpb, Snrpb2, Snrpc, Snrpd1, Snrpd2, Snrpd3, Snrpe,
Snrpf, Snrpg, Sntb1, Sntb2, Sntg2, Snu13, Snupn, Snw1, Snx1, Snx10, Snx11, Snx12, Snx13, Snx14, Snx15, Snx16, Snx17, Snx18, Snx19, Snx2, Snx20, Snx21, Snx22, Snx25, Snx27,
Snx29, Snx3, Snx30, Snx32, Snx33, Snx4, Snx5, Snx6, Snx8, Snx9, Soat1, Soat2, Socs1, Socs2, Socs3, Socs4, Socs5, Socs6, Socs7, Sod1, Sod2, Son, Sorbs2, Sorcs2, Sord,
Sorl1, Sort1, Sos1, Sos2, Sowahc, Sox12, Sox13, Sox21, Sox30, Sox4, Sox5, Sox6, Sox7, Sox8, Sp1, Sp100, Sp110, Sp2, Sp3, Sp4, Sp6, Sp9, Spa17, Spaca6, Spaca9,
Spag16, Spag4, Spag5, Spag6, Spag9, Spart, Spast, Spata1, Spata13, Spata17, Spata2, Spata20, Spata24, Spata25, Spata31e2, Spata33, Spata46, Spata6, Spata6l, Spata7, Spatc1l, Spats1, Spats2, Spats2l, Spc24,
Spc25, Spcs1, Spcs2, Spcs3, Spdl1, Spdya, Spdye4b, Specc1, Spef1, Spef1l, Spef2, Spesp1, Spg11, Spg21, Spg7, Sphk1, Sphk2, Spi1, Spic, Spice1, Spidr, Spin1, Spin4, Spindoc, Spink1,
Spink10, Spint1, Spint2, Spire2, Spmap2, Spmip2, Spmip7, Spmip9, Spn, Spns1, Spns2, Spon2, Spop, Spopl, Spout1, Spp1, Sppl2a, Sppl2b, Sppl3, Spr, Spred1, Spred2, Spred3, Spring1, Sprr2e,
Sprr2h, Sprr2i, Sprtn, Spry1, Spry4, Spryd3, Spryd7, Spsb1, Spsb2, Spsb3, Spsb4, Sptan1, Sptb, Sptbn1, Sptbn4, Sptlc1, Sptlc2, Sptssa, Sptssb, Spty2d1, Spx, Sqle, Sqstm1, Sra1, Srbd1,
Src, Srcap, Srcin1, Srd5a1, Srd5a3, Srebf1, Srebf2, Srek1ip1, Srf, Srfbp1, Srgap1, Srgap2, Srgap3, Srgn, Sri, Srl, Srm, Srms, Srp14, Srp19, Srp68, Srp72, Srp9, Srpk2, Srpra,
Srprb, Srr, Srrd, Srrm1, Srrm2, Srrm3, Srrt, Srsf1, Srsf10, Srsf11, Srsf2, Srsf3, Srsf4, Srsf5, Srsf6, Srsf7, Srsf9, Srxn1, Ss18, Ss18l1, Ss18l2, Ssb, Ssbp1, Ssbp2, Ssbp3,
Ssbp4, Ssh1, Ssh2, Ssmem1, Ssna1, Sspo, Ssr2, Ssr3, Ssr4, Ssrp1, Sstr2, Ssu72, St13, St3gal2, St3gal3, St3gal4, St3gal5, St3gal6, St6gal1, St6galnac3, St6galnac4, St6galnac6, St7, St7l, St8sia1,
St8sia4, Stab1, Stab2, Stac2, Stag1, Stag2, Stag3, Stam, Stam2, Stambp, Stambpl1, Stap1, Stap2, Stard10, Stard3, Stard3nl, Stard4, Stard5, Stard6, Stard7, Stard9, Stat3, Stat5a, Stat5b, Stat6,
Stau1, Stau2, Stc1, Stc2, Steap1, Steap3, Steap4, Stil, Stim1, Stim2, Stimate, Sting1, Stip1, Stk10, Stk11, Stk11ip, Stk16, Stk17b, Stk24, Stk25, Stk3, Stk32c, Stk33, Stk36, Stk38,
Stk38l, Stk39, Stk4, Stk40, Stkld1, Stmn1, Stn1, Stom, Stoml1, Stoml2, Ston1, Ston2, Stox1, Stox2, Stpg1, Stpg2, Stra6, Stra6l, Strada, Stradb, Strap, Strbp, Strc, Strip1, Strip2,
Strn3, Strn4, Stt3a, Stt3b, Stub1, Stum, Stx11, Stx12, Stx16, Stx17, Stx18, Stx19, Stx1a, Stx1b, Stx2, Stx3, Stx4a, Stx5a, Stx6, Stx7, Stx8, Stxbp1, Stxbp2, Stxbp3, Stxbp4,
Stxbp5, Stxbp5l, Stxbp6, Styk1, Styx, Styxl1, Sub1, Sucla2, Suclg1, Sucnr1, Suco, Suds3, Sufu, Sugct, Sugp1, Sugp2, Sugt1, Sulf1, Sulf2, Sult2a7, Sult2b1, Sult6b1, Sumf1, Sumf2, Sumo1,
Sumo2, Sumo3, Sun1, Sun2, Suox, Supt16, Supt20, Supt3, Supt4a, Supt5, Supt6, Supt7l, Supv3l1, Surf1, Surf2, Surf4, Surf6, Susd1, Susd3, Susd6, Suv39h2, Suz12, Sva, Svbp, Svil,
Svop, Svopl, Swap70, Swi5, Swsap1, Swt1, Syap1, Syce2, Syde1, Syf2, Syk, Sympk, Syn3, Sync, Syncrip, Syndig1l, Syne2, Syne3, Syngap1, Syngr1, Syngr2, Syngr3, Syngr4, Synj1, Synj2,
Synj2bp, Synm, Synpo, Synpr, Synrg, Syp, Sypl1, Sys1, Syt12, Syt2, Syt3, Sytl1, Syvn1, Szrd1, Szt2, Tab1, Tab2, Tab3, Tacc1, Tacc2, Tacc3, Taco1, Tada1, Tada2a, Tada2b,
Tada3, Taf1, Taf10, Taf11, Taf12, Taf13, Taf15, Taf1a, Taf1b, Taf1c, Taf1d, Taf3, Taf4, Taf4b, Taf5, Taf5l, Taf6, Taf6l, Taf7, Taf8, Taf9, Taf9b, Tafa2, Tafa3, Tagap,
Tagln2, Tal1, Tal2, Taldo1, Tamalin, Tamm41, Tanc1, Tanc2, Tango2, Tango6, Tank, Taok1, Taok2, Taok3, Tap1, Tap2, Tapbpl, Tapt1, Tarbp2, Tardbp, Tarm1, Tars1, Tars2, Tars3, Tas1r1,
Tas2r104, Tas2r107, Tas2r138, Tas2r41, Tasl2, Tasor, Tasor2, Tasp1, Tatdn1, Tatdn2, Tatdn3, Tax1bp1, Tax1bp3, Taz, Tbc1d1, Tbc1d10a, Tbc1d10b, Tbc1d10c, Tbc1d12, Tbc1d13, Tbc1d14, Tbc1d15, Tbc1d16, Tbc1d17, Tbc1d19,
Tbc1d2, Tbc1d20, Tbc1d22a, Tbc1d22b, Tbc1d23, Tbc1d24, Tbc1d25, Tbc1d2b, Tbc1d30, Tbc1d31, Tbc1d32, Tbc1d4, Tbc1d5, Tbc1d7, Tbc1d8, Tbc1d8b, Tbc1d9, Tbc1d9b, Tbca, Tbcb, Tbcc, Tbccd1, Tbcd, Tbce, Tbcel,
Tbck, Tbk1, Tbkbp1, Tbl1x, Tbl1xr1, Tbl2, Tbl3, Tbp, Tbpl1, Tbr1, Tbrg1, Tbrg4, Tbx15, Tbx19, Tbx21, Tbx4, Tbx6, Tbxas1, Tc2n, Tcaim, Tcam1, Tcea1, Tcea2, Tcea3, Tceal8,
Tceal9, Tceanc2, Tcerg1, Tcf12, Tcf19, Tcf24, Tcf25, Tcf3, Tcf4, Tcf7, Tchp, Tcirg1, Tcn2, Tcof1, Tcp1, Tcp10c, Tcp11, Tcp11l1, Tcp11l2, Tcta, Tcte2, Tctn1, Tctn3, Tdg, Tdp1,
Tdrd3, Tdrd5, Tdrd7, Tdrd9, Tdrkh, Tdrp, Tead2, Tead3, Tec, Tecpr1, Tecpr2, Tecr, Tecta, Tedc1, Teddm2, Tef, Tefm, Telo2, Ten1, Tenm4, Tent2, Tent4a, Tent5a, Tent5b, Tent5d,
Tepsin, Terb1, Terf1, Terf2, Terf2ip, Tert, Tes, Tesc, Tesk1, Tesk2, Tesmin, Tespa1, Tet1, Tet2, Tet3, Tex10, Tex12, Tex14, Tex15, Tex2, Tex22, Tex261, Tex264, Tex29, Tex30,
Tex48, Tex9, Tfam, Tfap2c, Tfap4, Tfb1m, Tfb2m, Tfcp2, Tfcp2l1, Tfdp1, Tfdp2, Tfe3, Tfeb, Tfec, Tfg, Tfip11, Tfpt, Tfr2, Tfrc, Tg, Tgds, Tgfb1, Tgfb2, Tgfb3, Tgfbi,
Tgfbr1, Tgfbr2, Tgfbr3, Tgfbrap1, Tgif1, Tgif2, Tgm1, Tgm2, Tgm3, Tgoln1, Tgs1, Tgtp1, Tgtp2, Tha1, Thada, Thap1, Thap11, Thap12, Thap2, Thap3, Thap4, Thap7, Thbd, Thbs3, Thbs4,
Them4, Them6, Themis, Themis2, Thg1l, Thnsl1, Thnsl2, Thoc1, Thoc3, Thoc6, Thoc7, Thop1, Thra, Thrap3, Thsd7a, Thsd7b, Thtpa, Thumpd1, Thumpd2, Thumpd3, Thy1, Thyn1, Tia1, Tial1, Tiam1,
Ticam1, Ticam2, Ticrr, Tigar, Tigd2, Tigd5, Tigit, Timcc, Timd2, Timeless, Timm10, Timm10b, Timm13, Timm17a, Timm17b, Timm21, Timm22, Timm23, Timm44, Timm50, Timm8a1, Timm8a2, Timm8b, Timm9, Timmdc1,
Timp1, Timp2, Timp3, Timp4, Tinf2, Tiparp, Tipin, Tiprl, Tirap, Tjap1, Tjp1, Tjp2, Tjp3, Tk1, Tk2, Tkfc, Tlcd1, Tlcd2, Tlcd3a, Tle1, Tle3, Tle4, Tle5, Tle6, Tlk1,
Tlk2, Tln1, Tln2, Tlnrd1, Tlr1, Tlr11, Tlr2, Tlr4, Tlr5, Tlr6, Tlr9, Tlx2, Tm2d1, Tm2d2, Tm2d3, Tm4sf19, Tm6sf1, Tm6sf2, Tm7sf2, Tm7sf3, Tm9sf1, Tm9sf2, Tm9sf3, Tm9sf4, Tma16,
Tma7, Tmbim1, Tmbim4, Tmbim6, Tmc2, Tmc3, Tmc4, Tmc5, Tmc6, Tmc8, Tmcc1, Tmcc2, Tmcc3, Tmco1, Tmco4, Tmco5a, Tmco6, Tmed1, Tmed10, Tmed2, Tmed3, Tmed4, Tmed5, Tmed6, Tmed7,
Tmed9, Tmem100, Tmem101, Tmem106a, Tmem106b, Tmem106c, Tmem107, Tmem108, Tmem109, Tmem11, Tmem115, Tmem116, Tmem120a, Tmem120b, Tmem121, Tmem123, Tmem125, Tmem126a, Tmem126b, Tmem127, Tmem128, Tmem129, Tmem131, Tmem131l, Tmem132a,
Tmem135, Tmem138, Tmem140, Tmem141, Tmem143, Tmem144, Tmem147, Tmem14a, Tmem14c, Tmem150a, Tmem150c, Tmem151a, Tmem154, Tmem156, Tmem160, Tmem161a, Tmem161b, Tmem163, Tmem167, Tmem167b, Tmem168, Tmem169, Tmem170, Tmem170b, Tmem175,
Tmem176a, Tmem176b, Tmem177, Tmem178b, Tmem179b, Tmem18, Tmem183a, Tmem184a, Tmem184b, Tmem184c, Tmem185b, Tmem186, Tmem19, Tmem190, Tmem191, Tmem192, Tmem198b, Tmem201, Tmem203, Tmem205, Tmem207, Tmem208, Tmem209, Tmem210, Tmem214,
Tmem216, Tmem217, Tmem218, Tmem219, Tmem220, Tmem221, Tmem222, Tmem223, Tmem229b, Tmem230, Tmem232, Tmem234, Tmem236, Tmem237, Tmem242, Tmem243, Tmem245, Tmem248, Tmem25, Tmem253, Tmem258, Tmem259, Tmem26, Tmem260, Tmem263,
Tmem267, Tmem268, Tmem270, Tmem273, Tmem278, Tmem33, Tmem35b, Tmem38a, Tmem38b, Tmem39a, Tmem39b, Tmem41a, Tmem41b, Tmem42, Tmem43, Tmem44, Tmem50b, Tmem53, Tmem59, Tmem60, Tmem62, Tmem63a, Tmem63b, Tmem64, Tmem65,
Tmem67, Tmem68, Tmem69, Tmem70, Tmem71, Tmem79, Tmem80, Tmem82, Tmem86a, Tmem87a, Tmem87b, Tmem8b, Tmem9, Tmem94, Tmem97, Tmem9b, Tmf1, Tmie, Tmod1, Tmod3, Tmpo, Tmppe, Tmprss13, Tmprss3, Tmprss9,
Tmsb10, Tmsb4x, Tmt1a, Tmtc1, Tmtc2, Tmtc3, Tmtc4, Tmub1, Tmub2, Tmx1, Tmx2, Tmx3, Tmx4, Tnc, Tnfaip1, Tnfaip2, Tnfaip3, Tnfaip8, Tnfaip8l1, Tnfaip8l2, Tnfrsf11a, Tnfrsf12a, Tnfrsf13b, Tnfrsf14, Tnfrsf18,
Tnfrsf1a, Tnfrsf1b, Tnfrsf21, Tnfrsf23, Tnfrsf25, Tnfrsf26, Tnfrsf4, Tnfrsf8, Tnfrsf9, Tnfsf10, Tnfsf11, Tnfsf12, Tnfsf13, Tnfsf13b, Tnfsf14, Tnfsf4, Tnfsf8, Tnfsf9, Tnfsfm13, Tnik, Tnip1, Tnip2, Tnip3, Tnk2, Tnks,
Tnks2, Tnni2, Tnni3, Tnp2, Tnpo1, Tnpo2, Tnpo3, Tnrc18, Tnrc6a, Tnrc6b, Tnrc6c, Tns1, Tns3, Tns4, Tob1, Tob2, Toe1, Togaram1, Togaram2, Tollip, Tom1, Tom1l1, Tom1l2, Tomm20, Tomm22,
Tomm34, Tomm40, Tomm40l, Tomm5, Tomm6, Tomm7, Tomm70a, Tomt, Top1, Top1mt, Top2a, Top2b, Top3a, Top3b, Top6bl, Topbp1, Topors, Tor1a, Tor1aip1, Tor1aip2, Tor1b, Tor2a, Tor3a, Tor4a, Tox,
Tox2, Tox4, Tpbg, Tpd52, Tpd52l2, Tpgs1, Tpgs2, Tpi1, Tpm1, Tpm2, Tpm3, Tpm4, Tpmt, Tpp2, Tppp3, Tpr, Tpra1, Tprg1l, Tprn, Tpt1, Tpx2, Tra2a, Tra2b, Trabd, Trabd2b,
Trac, Tradd, Traf1, Traf2, Traf3, Traf3ip2, Traf3ip3, Traf4, Traf5, Traf6, Traf7, Trafd1, Traip, Traj19, Trak2, Tram1, Tram2, Trank1, Trap1, Trappc1, Trappc11, Trappc12, Trappc13, Trappc14, Trappc2,
Trappc2b, Trappc2l, Trappc3, Trappc4, Trappc5, Trappc6a, Trappc6b, Trappc8, Trappc9, Trat1, Trbc2, Trbj1-7, Trbv1, Trbv12-1, Trbv13-1, Trbv19, Trbv20, Trbv31, Trbv5, Trdmt1, Trem1, Trem3, Treml2, Treml4, Treml6,
Trex1, Trf, Trgj2, Trgj3, Trgj4, Trgv2, Trgv7, Triap1, Trib1, Trib2, Trib3, Trim11, Trim12a, Trim12c, Trim13, Trim14, Trim16, Trim17, Trim2, Trim23, Trim24, Trim25, Trim26, Trim27, Trim28,
Trim3, Trim30a, Trim30b, Trim30d, Trim32, Trim34a, Trim34b, Trim35, Trim36, Trim37, Trim39, Trim41, Trim44, Trim45, Trim46, Trim47, Trim55, Trim56, Trim59, Trim62, Trim65, Trim67, Trim68, Trim8, Trim80,
Triml1, Trio, Triobp, Trip10, Trip11, Trip12, Trip13, Trip4, Trip6, Triqk, Trir, Trit1, Trmo, Trmt1, Trmt10a, Trmt10b, Trmt10c, Trmt11, Trmt112, Trmt13, Trmt1l, Trmt2a, Trmt44, Trmt5, Trmt6,
Trmt61a, Trmt9b, Trmu, Trnau1ap, Trnp1, Trnt1, Troap, Trp53, Trp53bp1, Trp53bp2, Trp53i11, Trp53i13, Trp53inp1, Trp53inp2, Trp53rka, Trp53rkb, Trp73, Trpc1, Trpc4ap, Trpm1, Trpm4, Trpm5, Trpm7, Trpm8, Trps1,
Trpt1, Trpv2, Trrap, Trub1, Trub2, Tsacc, Tsc1, Tsc22d1, Tsc22d2, Tsc22d3, Tsc22d4, Tsen15, Tsen2, Tsen34, Tsen54, Tsfm, Tsg101, Tsga10, Tshz1, Tsku, Tsn, Tsnax, Tsnaxip1, Tspan1, Tspan13,
Tspan14, Tspan17, Tspan18, Tspan2, Tspan32, Tspan33, Tspan4, Tspan5, Tspan8, Tspan9, Tspo, Tspyl1, Tspyl4, Tsr1, Tsr2, Tsr3, Tssc4, Tssk3, Tssk5, Tssk6, Tst, Tstd2, Tstd3, Ttbk1, Ttbk2,
Ttc1, Ttc13, Ttc14, Ttc16, Ttc19, Ttc21a, Ttc21b, Ttc23, Ttc27, Ttc28, Ttc29, Ttc3, Ttc32, Ttc33, Ttc34, Ttc38, Ttc39a, Ttc39b, Ttc39c, Ttc39d, Ttc4, Ttc41, Ttc5, Ttc7, Ttc8,
Ttc9c, Tti1, Tti2, Ttk, Ttll11, Ttll12, Ttll13, Ttll4, Ttll5, Ttll9, Ttn, Ttpal, Ttyh1, Ttyh2, Ttyh3, Tuba1a, Tuba1b, Tuba1c, Tuba4a, Tuba8, Tubb2a, Tubb2b, Tubb4b, Tubb5, Tubd1,
Tube1, Tubg1, Tubg2, Tubgcp2, Tubgcp3, Tubgcp4, Tubgcp6, Tufm, Tuft1, Tulp1, Tulp3, Tulp4, Tusc1, Tusc2, Tusc3, Tut1, Tut4, Tut7, Tvp23a, Tvp23b, Twf2, Twnk, Twsg1, Txk, Txlna,
Txlnb, Txlng, Txn1, Txn2, Txndc11, Txndc12, Txndc16, Txndc17, Txndc5, Txndc9, Txnip, Txnl1, Txnl4a, Txnl4b, Txnrd1, Txnrd2, Tyms, Tyro3, Tyrobp, Tysnd1, Tyw1, Tyw2, Tyw3, Tyw5, Tzmp1,
U2af1, U2af1l4, U2af2, U2surp, Uap1, Uap1l1, Uba1, Uba2, Uba3, Uba5, Uba52, Uba6, Uba7, Ubac1, Ubac2, Ubald1, Ubald2, Ubap2, Ubap2l, Ubash3a, Ubash3b, Ubb, Ubc, Ube2b, Ube2c,
Ube2d2a, Ube2d3, Ube2e1, Ube2e2, Ube2e3, Ube2f, Ube2g1, Ube2g2, Ube2h, Ube2i, Ube2j1, Ube2j2, Ube2k, Ube2l3, Ube2l6, Ube2m, Ube2n, Ube2o, Ube2q1, Ube2q2, Ube2ql1, Ube2r2, Ube2s, Ube2t, Ube2v1,
Ube2v2, Ube2w, Ube2z, Ube3a, Ube3b, Ube3c, Ube4a, Ube4b, Ubfd1, Ubiad1, Ubl3, Ubl5, Ubl7, Ublcp1, Ubn1, Ubn2, Ubox5, Ubp1, Ubqln1, Ubqln2, Ubqln4, Ubr1, Ubr2, Ubr3, Ubr4,
Ubr5, Ubr7, Ubtd1, Ubtd2, Ubxn1, Ubxn11, Ubxn2a, Ubxn2b, Ubxn4, Ubxn6, Ubxn7, Ubxn8, Uchl3, Uchl5, Uck1, Uck2, Uckl1, Ucp2, Ucp3, Uevld, Ufc1, Ufl1, Ufm1, Ufsp2, Ugcg,
Ugdh, Uggt1, Uggt2, Ugp2, Ugt1a1, Ugt1a6a, Ugt1a6b, Uhmk1, Uhrf1, Uhrf2, Uimc1, Ulbp1, Ulk1, Ulk2, Ulk3, Ulk4, Umad1, Unc119, Unc119b, Unc13a, Unc13b, Unc13d, Unc45a, Unc50, Unc5cl,
Unc93b1, Ung, Unk, Unkl, Uox, Upb1, Upf1, Upf2, Upf3a, Upf3b, Upk1b, Upk3bl, Upp1, Upp2, Uqcc1, Uqcc2, Uqcc3, Uqcc4, Uqcc5, Uqcc6, Uqcr10, Uqcr11, Uqcrb, Uqcrc1, Uqcrc2,
Uqcrfs1, Uqcrh, Uqcrq, Urah, Urb1, Urb2, Urgcp, Uri1, Urm1, Urod, Uros, Usb1, Use1, Usf1, Usf2, Usf3, Ush1c, Ushbp1, Uso1, Usp1, Usp10, Usp11, Usp12, Usp14, Usp15,
Usp16, Usp18, Usp19, Usp2, Usp20, Usp21, Usp22, Usp24, Usp25, Usp27x, Usp28, Usp3, Usp30, Usp31, Usp32, Usp34, Usp35, Usp36, Usp37, Usp38, Usp39, Usp4, Usp40, Usp42, Usp43,
Usp45, Usp46, Usp47, Usp48, Usp49, Usp5, Usp53, Usp54, Usp6nl, Usp8, Usp9x, Uspl1, Ust, Utf1, Utp11, Utp14a, Utp14b, Utp15, Utp18, Utp20, Utp23, Utp25, Utp3, Utp4, Utp6,
Uty, Uvrag, Uvssa, Uxs1, Vac14, Vamp1, Vamp2, Vamp3, Vamp4, Vamp5, Vangl2, Vapa, Vapb, Vars1, Vars2, Vash1, Vasp, Vav1, Vav2, Vav3, Vax1, Vax2, Vbp1, Vcam1, Vcan,
Vcf1, Vcf2, Vcl, Vcp, Vcpip1, Vcpkmt, Vdac1, Vdac2, Vdac3, Vdr, Vegfa, Vegfb, Vegfc, Veph1, Vezt, Vgf, Vgll2, Vgll4, Vhl, Vim, Vipas39, Vipr1, Vipr2, Virma, Vkorc1,
Vkorc1l1, Vldlr, Vma12, Vma22, Vmac, Vmn1r171, Vmn1r191, Vmn1r199, Vmn1r4, Vmn1r46, Vmn1r68, Vmn1r82, Vmn1r85, Vmn2r124, Vmn2r59, Vmn2r68, Vmn2r93, Vmp1, Vpreb1a, Vps11, Vps13a, Vps13b, Vps13c, Vps13d, Vps16,
Vps18, Vps25, Vps26a, Vps26b, Vps26c, Vps28, Vps29, Vps33a, Vps33b, Vps35, Vps35l, Vps36, Vps37a, Vps37b, Vps37c, Vps37d, Vps41, Vps45, Vps4a, Vps4b, Vps50, Vps51, Vps52, Vps53, Vps54,
Vps72, Vps8, Vps9d1, Vrk1, Vrk2, Vrk3, Vsig8, Vsir, Vstm2l, Vstm5, Vta1, Vti1a, Vti1b, Vwa3b, Vwa5a, Vwce, Vwf, Wac, Wap, Wapl, Wars1, Wars2, Was, Wasf1, Wasf2,
Washc1, Washc2, Washc3, Washc4, Washc5, Wasl, Wbp1, Wbp11, Wbp1l, Wbp2, Wbp4, Wdcp, Wdfy1, Wdfy2, Wdfy3, Wdfy4, Wdhd1, Wdpcp, Wdr1, Wdr11, Wdr12, Wdr13, Wdr18, Wdr19, Wdr24,
Wdr25, Wdr26, Wdr3, Wdr31, Wdr33, Wdr35, Wdr36, Wdr37, Wdr38, Wdr4, Wdr41, Wdr43, Wdr44, Wdr45, Wdr45b, Wdr46, Wdr47, Wdr48, Wdr5, Wdr53, Wdr54, Wdr55, Wdr59, Wdr5b, Wdr6,
Wdr62, Wdr7, Wdr70, Wdr73, Wdr74, Wdr75, Wdr76, Wdr77, Wdr81, Wdr82, Wdr83, Wdr83os, Wdr86, Wdr89, Wdr90, Wdr91, Wdr93, Wdsub1, Wdtc1, Wee1, Wfdc10, Wfdc17, Wfdc2, Wfdc21, Wfdc3,
Wfs1, Whr1, Whrn, Wif1, Wipf1, Wipf2, Wipi1, Wipi2, Wiz, Wls, Wnk1, Wnk2, Wnk4, Wnt1, Wnt10b, Wnt11, Wnt2b, Wrap53, Wrap73, Wrn, Wrnip1, Wsb1, Wsb2, Wtap, Wwox,
Wwp1, Wwp2, Wwtr1, Xab2, Xaf1, Xbp1, Xdh, Xiap, Xirp1, Xk, Xkr6, Xkr8, Xndc1, Xntrpc, Xpa, Xpc, Xpnpep1, Xpnpep2, Xpnpep3, Xpo1, Xpo4, Xpo5, Xpo6, Xpo7, Xpot,
Xpr1, Xrcc1, Xrcc2, Xrcc3, Xrcc4, Xrcc5, Xrcc6, Xrn1, Xrn2, Xrra1, Xtbd1, Xxylt1, Xylt1, Xylt2, Yae1d1, Yaf2, Yap1, Yars1, Yars2, Ybx1, Ybx2, Ybx3, Ydjc, Yeats2, Yeats4,
Yes1, Yif1a, Yif1b, Yipf1, Yipf2, Yipf3, Yipf4, Yipf5, Yipf6, Yjefn3, Yju2, Yju2b, Ykt6, Ylpm1, Yme1l1, Yod1, Ypel1, Ypel2, Ypel3, Ypel4, Ypel5, Yrdc, Ythdc1, Ythdc2, Ythdf1,
Ythdf2, Ythdf3, Ywhab, Ywhae, Ywhag, Ywhah, Ywhaq, Ywhaz, Yy1, Yy2, Zan, Zap70, Zar1, Zbed3, Zbed4, Zbed6, Zbp1, Zbtb1, Zbtb10, Zbtb11, Zbtb12, Zbtb14, Zbtb16, Zbtb17, Zbtb18,
Zbtb2, Zbtb20, Zbtb21, Zbtb22, Zbtb24, Zbtb25, Zbtb26, Zbtb3, Zbtb32, Zbtb33, Zbtb34, Zbtb35, Zbtb37, Zbtb38, Zbtb39, Zbtb4, Zbtb40, Zbtb41, Zbtb42, Zbtb43, Zbtb44, Zbtb45, Zbtb46, Zbtb48, Zbtb49,
Zbtb5, Zbtb6, Zbtb7a, Zbtb7b, Zbtb7c, Zbtb8os, Zbtb9, Zc2hc1a, Zc2hc1c, Zc3h10, Zc3h11a, Zc3h12a, Zc3h12c, Zc3h12d, Zc3h13, Zc3h14, Zc3h15, Zc3h18, Zc3h3, Zc3h4, Zc3h6, Zc3h7a, Zc3h7b, Zc3hav1, Zc3hav1l,
Zc3hc1, Zcchc17, Zcchc2, Zcchc4, Zcchc7, Zcchc8, Zcchc9, Zcrb1, Zcwpw1, Zdbf2, Zdhhc12, Zdhhc13, Zdhhc14, Zdhhc15, Zdhhc16, Zdhhc17, Zdhhc18, Zdhhc2, Zdhhc20, Zdhhc21, Zdhhc23, Zdhhc24, Zdhhc3, Zdhhc4, Zdhhc5,
Zdhhc6, Zdhhc7, Zdhhc8, Zeb1, Zeb2, Zer1, Zfand1, Zfand2a, Zfand2b, Zfand3, Zfand4, Zfand5, Zfand6, Zfas1, Zfat, Zfc3h1, Zfhx2, Zfp1, Zfp1006, Zfp1008, Zfp101, Zfp106, Zfp11, Zfp110, Zfp111,
Zfp113, Zfp119a, Zfp119b, Zfp12, Zfp120, Zfp128, Zfp141, Zfp142, Zfp143, Zfp146, Zfp148, Zfp157, Zfp160, Zfp169, Zfp174, Zfp180, Zfp182, Zfp184, Zfp189, Zfp202, Zfp207, Zfp212, Zfp213, Zfp217, Zfp219,
Zfp229, Zfp235, Zfp236, Zfp239, Zfp24, Zfp248, Zfp251, Zfp26, Zfp260, Zfp263, Zfp266, Zfp268, Zfp27, Zfp273, Zfp275, Zfp276, Zfp277, Zfp28, Zfp280b, Zfp280d, Zfp281, Zfp282, Zfp286, Zfp287, Zfp292,
Zfp3, Zfp300, Zfp316, Zfp317, Zfp318, Zfp319, Zfp322a, Zfp324, Zfp326, Zfp329, Zfp335, Zfp341, Zfp346, Zfp35, Zfp354b, Zfp354c, Zfp358, Zfp36, Zfp362, Zfp367, Zfp369, Zfp36l1, Zfp36l2, Zfp382, Zfp383,
Zfp384, Zfp385a, Zfp385b, Zfp385c, Zfp386, Zfp39, Zfp397, Zfp398, Zfp40, Zfp407, Zfp408, Zfp41, Zfp410, Zfp414, Zfp418, Zfp420, Zfp422, Zfp426, Zfp428, Zfp429, Zfp438, Zfp444, Zfp446, Zfp449, Zfp451,
Zfp454, Zfp455, Zfp456, Zfp457, Zfp458, Zfp459, Zfp46, Zfp462, Zfp467, Zfp472, Zfp473, Zfp493, Zfp51, Zfp511, Zfp512, Zfp513, Zfp516, Zfp518a, Zfp521, Zfp523, Zfp524, Zfp526, Zfp532, Zfp536, Zfp54,
Zfp541, Zfp551, Zfp553, Zfp560, Zfp563, Zfp566, Zfp568, Zfp574, Zfp579, Zfp58, Zfp580, Zfp583, Zfp592, Zfp593, Zfp593os, Zfp595, Zfp597, Zfp598, Zfp60, Zfp605, Zfp606, Zfp607b, Zfp608, Zfp61, Zfp617,
Zfp618, Zfp619, Zfp62, Zfp622, Zfp623, Zfp628, Zfp629, Zfp637, Zfp639, Zfp64, Zfp644, Zfp646, Zfp65, Zfp652, Zfp653, Zfp655, Zfp658, Zfp661, Zfp663, Zfp664, Zfp667, Zfp668, Zfp672, Zfp677, Zfp68,
Zfp683, Zfp687, Zfp688, Zfp689, Zfp69, Zfp691, Zfp692, Zfp696, Zfp7, Zfp703, Zfp704, Zfp706, Zfp707, Zfp708, Zfp709, Zfp710, Zfp712, Zfp715, Zfp719, Zfp729a, Zfp729b, Zfp738, Zfp74, Zfp740, Zfp746,
Zfp747, Zfp747l1, Zfp748, Zfp759, Zfp760, Zfp763, Zfp764, Zfp764l1, Zfp768, Zfp770, Zfp771, Zfp772, Zfp773, Zfp777, Zfp784, Zfp786, Zfp787, Zfp788, Zfp790, Zfp799, Zfp800, Zfp809, Zfp81, Zfp810, Zfp82,
Zfp821, Zfp825, Zfp827, Zfp830, Zfp839, Zfp84, Zfp846, Zfp85, Zfp850, Zfp865, Zfp866, Zfp868, Zfp87, Zfp871, Zfp874a, Zfp874b, Zfp879, Zfp882, Zfp90, Zfp91, Zfp93, Zfp932, Zfp933, Zfp935, Zfp937,
Zfp94, Zfp940, Zfp943, Zfp945, Zfp948, Zfp949, Zfp950, Zfp952, Zfp953, Zfp954, Zfp956, Zfp958, Zfp959, Zfp961, Zfp963, Zfp974, Zfp994, Zfp995, Zfpl1, Zfpm1, Zfr, Zfr2, Zfx, Zfyve1, Zfyve16,
Zfyve19, Zfyve21, Zfyve26, Zfyve27, Zfyve28, Zfyve9, Zgpat, Zgrf1, Zhx1, Zhx2, Zhx3, Zik1, Zkscan1, Zkscan14, Zkscan16, Zkscan17, Zkscan3, Zkscan5, Zkscan6, Zkscan8, Zmat1, Zmat2, Zmat3, Zmat5, Zmiz1,
Zmiz2, Zmpste24, Zmym1, Zmym4, Zmym6, Zmynd10, Zmynd11, Zmynd12, Zmynd19, Zmynd8, Znfx1, Zng1, Znhit1, Znhit2, Znhit3, Znhit6, Znrd2, Znrf1, Znrf2, Znrf3, Zpbp, Zpbp2, Zpr1, Zranb1, Zranb2,
Zranb3, Zrsr2, Zrsr2-ps1, Zscan10, Zscan12, Zscan2, Zscan20, Zscan21, Zscan22, Zscan25, Zscan26, Zscan29, Zswim1, Zswim3, Zswim4, Zswim6, Zswim7, Zswim8, Zswim9, Zup1, Zw10, Zwilch, Zwint, Zxdc, Zyx,
Zzef1, Zzz3
